nicotinamide riboside transport
Escherichia coli K-12, Gene Ontology annotations

The directed movement of a nicotinamide riboside, which is a pyridine-3-carboxamide covalently bonded to a ribose sugar, into, out of or within a cell, or between cells, by means of some agent such as a transporter or pore.

Identifier: GO:0034258
Parent terms: is a nucleoside transport
Aspect: biological process
Evidence codes: IDA direct assay; IEA electronic annotation

Genes annotated directly (1):
- pnuC (nicotinamide riboside transporter): acts upstream of or within, IDA PMID:15561822 | involved in, IEA
